microRNA set: Neutrophils
Species: Mus musculus
Database: miEAA, miRWalk Organs mature

microRNAs (1):
- mmu-miR-223-3p
